Compound: ODT-8
Species: Homo sapiens
Database: DGIdb

Targets (5):
- SSTR1 (somatostatin receptor 1): TTD
- SSTR2 (somatostatin receptor 2): TTD
- SSTR4 (somatostatin receptor 4): TTD
- SSTR5 (somatostatin receptor 5): TTD
- SSTR3 (somatostatin receptor 3): DTC, TTD
